Transcription factor: EGR3 (early growth response 3)
Species: Homo sapiens
Database: ChEA3 tissue library, hematopoietic
Content: genes co-expressed with the factor in samples of this tissue

Co-expressed genes (300):
EGR2, NR4A1, ZCCHC12, IGHD2-2, SLC22A31, LINC03052, RP11-736G13.2, STH, RP11-432M8.6, SLC25A15P2, RP11-293B7.1, CTC-499B15.1, ELOCP23, CYCSP17, KRT18P46, FIGLA, ALKAL1, FLACC1, TAS2R1, DYNLL1P4, EGR1, RP11-10I6.2, RP11-432M8.1, STMN1P2, RP11-119H12.5,
NR4A2, CENPUP1, BTG2, PRR13P1, RP11-124G5.1, UQCC5, PGBP, HSPE1P1, KLF2, PTGS2, AC008132.14, RP11-321A17.3, NR4A3, RP11-7F17.1, CXCL8, GRIFIN, RP11-5P18.1, GAL3ST2, CTB-50E14.5, PPAN-P2RY11, IER2, RPL34P22, VN1R78P, CYCSP12, RP11-293F5.8,
WNT1, ETS2, RP11-409C19.2, FOSL2, KRT8P42, AC013410.1, RP11-486O13.3, RP11-498M14.2, MYF6, SULT1C3, C10orf67, MCL1, RPL31P59, PTPN2P1, ASTL, BHLHE40, CCDC149, IGHD3-10, ATF4, CSRNP1, CYCSP51, SGSM1, PIM3, MAGOH, FBRS,
TPTE2P4, SGK1, NXPH1, RP11-624L12.1, SPNS2, USF1, ATF3, WFDC5, CCL3L3, JUNB, ALOX15P2, DZANK1, CXCL3, SH3RF1, ZC3H12A, MAP1LC3B2, TNFSF12-TNFSF13, POLN, TMEM105, CYCSP34, EGR4, DNM1P46, RIN3, NFKBID, MIDN,
CSF1, NAB2, CSNK1D, NFIL3, DIP2C-AS1, STX16, RSPO1, HLA-T, ALKBH7, DUSP2, FCSK, OTC, NFKBIZ, CXCL2, DNAH2, PDCD1, CHPF2, ZBTB11, TNFRSF4, LENG8, DDX3X, TRBV27, IL40, RP11-325P15.1, GCSAML,
RP11-488L18.4, AKAP17A, KRT17P2, GOLGA8G, PTGER4, RP11-575C1.1, ELF4, ZNF175, RP11-536C10.20, NEU4, PRMT2IP, RP1-274L7.4, HLX, RP11-125H8.1, RP11-435P24.2, ARHGAP4, IGHD3-9, PNLIPRP2, HMGB1P42, RP11-848D3.4, MAFK, IRF2BP2, SF1, MORN1, HOXB2,
PPP1R26P3, IL11RA, RP13-644M16.4, MEF2D, MYO15B, ARL5B, GNA15, ZFP36, PURB, MAPK8IP3, PER1, PTER, IFFO2, GOLGA8F, TRAV28, FADS6, TPPP, CLDN14, B3GNT5, DNAAF1, TECPR1, ZXDC, SNAI1, SS18L2P2, GSTT2,
LUZP1, KDM2A, ITPRID2, TGOLN2, LAPTM4A, MAFF, PPP1R15A, SH3GLB2, GOLGA8B, WDR45B, RTN4, IL3, CSF2RA, SLC9A3, MYL5, ATXN1L, RALGDS, SH3BP2, NFKBIA, UBALD1, TPT1, WDR26, HBEGF, CYP19A1, BCL3,
UGT2B11, CCNL1, OR5AP1P, JUND, PIK3R1, KMT2D, HHEX, PDE6C, SPRY1, GRIK3, KDM3A, TNRC18, AC093162.5, MBOAT7, ZNF467, LEMD3, GOLGA8A, TRIM8, RP11-560I19.2, NCOA7, MYADM, NAMPT, IDS, PHLDB3, ETNPPL,
RPAP1, TNFAIP3, MTURN, LIMD2, PFKFB3, PLEKHM2, CD93, ZMIZ1, DUSP5, TRAF4, EEF1B2P5, SENP2, ARL8A, PLEKHA8P1, METRNL, ADORA2A, MXD1, ZYX, SLC36A2, PKD1P1, KDM6B, ZMYM5, AF011889.5, HPSE2, ITM2B,
FOSB, RPL12, KLF13, CH507-42P11.8, HEMK1, CMAHP, KLF6, OR7E33P, NLRP3, PPTC7, P2RY4, NRROS, ZFAND5, SNRNP48, RP11-630D6.1, HIC1, PMAIP1, PPP1R16B, MT-ND2, NOTCH1, FMNL1, LOC102724594, FURIN, SRSF5, IRX1,
CANT1, RP3-431A14.4, BRD2, MEGF6, IGHD2-8, FHL3, CCDC188, LRCH4, OR2C3, NOXA1, PCDHGB3, PLK3, PTP4A1, HNRNPA1P68, RUNX1, IGHD2-15, BCAP31P1, CFAP90, MXD4, CICP14, MTCO1P14, MSI2, RPS3AP9, EIF4A1P7, ZNF655
